PMC7674641 F1
Homo sapiens, Enrichr library PFOCR Pathways 2023

Study: PMC7674641
Set type: genes read from a pathway figure of a published paper
Resource: https://pfocr.wikipathways.org/

Genes (10):
ACLY, ACSS2, AHCY, HMGCR, ICMT, IDH1, KLHL27, MMUT, RCE1, RHOA
